# telencephalon subventricular zone

Organism: Mus musculus
Source: Alliance of Genome Resources curated wild-type expression
Aspect: anatomical structure
Further genes annotated only to more specific terms: 1207

Genes expressed here (72):
- Ntn1 (netrin 1): (TS22, RNA in situ) PMID:21545793
- Ndrg2 (N-myc downstream regulated gene 2): (TS28, RNA in situ) PMID:22143493
- Snap25 (synaptosomal-associated protein 25): (TS22, immunohistochemistry) PMID:37113766
- Sox3 (SRY (sex determining region Y)-box 3): (TS28, immunohistochemistry) PMID:23665444
- St18 (suppression of tumorigenicity 18): (TS20, RNA in situ) PMID:24214099
- Sox11 (SRY (sex determining region Y)-box 11): (TS28, immunohistochemistry) PMID:29973868
- Trnp1 (TMF1-regulated nuclear protein 1): (TS28, immunohistochemistry) PMID:23622239
- Mir9-2hg (Mir9-2 host gene): (TS28, RNA in situ) PMID:25209608; (TS24, RNA in situ) PMID:25209608
- Aspm (abnormal spindle microtubule assembly): (TS21, RNA in situ) PMID:12351193; (TS24, immunohistochemistry) PMID:24220505
- Ckap2l (cytoskeleton associated protein 2-like): (TS28, RNA in situ) PMID:24260314; (TS28, immunohistochemistry) PMID:24260314; 1 more
- Kat6b (K(lysine) acetyltransferase 6B): (TS23, RNA in situ) PMID:10821753
- Dlx1 (distal-less homeobox 1): (TS20, RNA in situ) PMID:11050125
- Tead1 (TEA domain family member 1): (TS28, immunohistochemistry) PMID:39557142
- Pax6 (paired box 6): (TS24, immunohistochemistry) PMID:21256837; (TS24, RNA in situ) PMID:11050125
- Tnk2 (tyrosine kinase, non-receptor, 2): (TS27, RNA in situ) PMID:16750431; (TS24, RNA in situ) PMID:16750431; 2 more
- Gmnn (geminin): (TS20, RNA in situ) PMID:21543332
- Klf9 (Kruppel-like transcription factor 9): (TS26, RNA in situ) PMID:34248495
- Plp1 (proteolipid protein (myelin) 1): (TS27, RNA in situ) PMID:7869079
- Gad1 (glutamate decarboxylase 1): (TS23, RNA in situ) PMID:23415800
- H1f10 (H1.10 linker histone): (TS24, immunohistochemistry) PMID:28766996; (TS27, immunohistochemistry) PMID:28766996
- Hivep2 (human immunodeficiency virus type I enhancer binding protein 2): (TS23, RNA in situ) PMID:14624490; (TS25, RNA in situ) PMID:14624490; 1 more
- Camk1 (calcium/calmodulin-dependent protein kinase I): (TS28, RNA in situ) PMID:17056143
- Rbfox3 (RNA binding protein, fox-1 homolog (C. elegans) 3): (TS28, immunohistochemistry) PMID:23665444
- Hipk1 (homeodomain interacting protein kinase 1): (TS22, RNA in situ) PMID:22095214; (TS26, RNA in situ) PMID:22095214
- Mex3a (mex3 RNA binding family member A): (TS26, RNA in situ) PMID:33072742
- Msi1 (musashi RNA-binding protein 1): (TS28, immunohistochemistry) PMID:11588182
- Plxnb1 (plexin B1): (TS27, RNA in situ) PMID:14534257; (TS28, RNA in situ) PMID:14534257
- Mki67 (antigen identified by monoclonal antibody Ki 67): (TS27, immunohistochemistry) PMID:28766996; (TS28, immunohistochemistry) PMID:39557142; 2 more
- Efna5 (ephrin A5): (TS22, immunohistochemistry) PMID:20738842; (TS27, immunohistochemistry) PMID:20738842
- Efnb2 (ephrin B2): (TS22, immunohistochemistry) PMID:11306625
- Myt1 (myelin transcription factor 1): (TS20, RNA in situ) PMID:24214099
- Slit2 (slit guidance ligand 2): (TS25, RNA in situ) PMID:11306627
- Pdgfra (platelet derived growth factor receptor, alpha polypeptide): (TS27, immunohistochemistry) PMID:11588182
- Trio (triple functional domain (PTPRF interacting)): (TS20, RNA in situ) PMID:30177526
- Dlx2 (distal-less homeobox 2): (TS27, knock-in reporter) PMID:12902388; (TS28, knock-in reporter) PMID:12902388; 2 more
- Sema4f (sema domain, immunoglobulin domain (Ig), TM domain, and short cytoplasmic domain): (TS27, RNA in situ) PMID:21945643; (TS28, RNA in situ) PMID:21945643; 3 more
- Shtn1 (shootin 1): (TS27, immunohistochemistry) PMID:30332643
- Dkk3 (dickkopf WNT signaling pathway inhibitor 3): (TS23, RNA in situ) PMID:15527894
- Casp3 (caspase 3): (TS26, immunohistochemistry) PMID:22048155
- Tcf3 (transcription factor 3): (TS20, immunohistochemistry) PMID:32122989
- Nwd1 (NACHT and WD repeat domain containing 1): (TS27, RNA in situ) PMID:30004576
- Ptpru (protein tyrosine phosphatase receptor type U): (TS20, RNA in situ) PMID:9510027
- Vax1 (ventral anterior homeobox 1): (TS20, RNA in situ) PMID:11050125
- Rab18 (RAB18, member RAS oncogene family): (TS22, RNA in situ) PMID:26879639
- Nbn (nibrin): (TS20, RNA in situ) PMID:10915761
- Sox13 (SRY (sex determining region Y)-box 13): (TS23, immunohistochemistry) PMID:15896852
- Nrbp2 (nuclear receptor binding protein 2): (TS28, western) PMID:18619852
- Fzd8 (frizzled class receptor 8): (TS20, RNA in situ) PMID:17582687
- Pcna (proliferating cell nuclear antigen): (TS28, RNA in situ) PMID:10891596; (TS28, immunohistochemistry) PMID:18651664; 1 more
- Ascl1 (achaete-scute family bHLH transcription factor 1): (TS20, RNA in situ) PMID:11050125
- Gfap (glial fibrillary acidic protein): (TS28, immunohistochemistry) PMID:23285135; (TS28, immunohistochemistry) PMID:24260314; 5 more
- Dcx (doublecortin): (TS28, immunohistochemistry) PMID:22143493; (TS28, immunohistochemistry) PMID:29973868; 5 more
- Sema3c (sema domain, immunoglobulin domain (Ig), short basic domain, secreted, (semaphorin) 3C): (TS23, RNA in situ) PMID:8812066
- Ncam1 (neural cell adhesion molecule 1): (TS28, immunohistochemistry) PMID:31699896
- Eomes (eomesodermin): (TS24, immunohistochemistry) PMID:21256837
- Sox2 (SRY (sex determining region Y)-box 2): (TS27, immunohistochemistry) PMID:35210419; (TS28, immunohistochemistry) PMID:39557142; 7 more
- Sfrp1 (secreted frizzled-related protein 1): (TS28, immunohistochemistry) PMID:35210419; (TS28, RNA in situ) PMID:35210419; 1 more
- Hdac1 (histone deacetylase 1): (TS28, immunohistochemistry) PMID:18651664
- Tarbp2 (TARBP2, RISC loading complex RNA binding subunit): (TS21, immunohistochemistry) PMID:28174252
- Efnb1 (ephrin B1): (TS26, immunohistochemistry) PMID:19515977; (TS24, immunohistochemistry) PMID:19515977
- Msi2 (musashi RNA-binding protein 2): (TS27, immunohistochemistry) PMID:11588182
- Helt (helt bHLH transcription factor): (TS23, RNA in situ) PMID:15071116; (TS25, RNA in situ) PMID:15071116
- Nes (nestin): (TS27, immunohistochemistry) PMID:28766996; (TS23, RNA in situ) PMID:7720210; 4 more
- Tsc22d4 (Tsc22 domain family, member 4): (TS28, RNA in situ) PMID:15895388
- Htr3a (5-hydroxytryptamine (serotonin) receptor 3A): (TS25, RNA in situ) PMID:25409778
- Vim (vimentin): (TS27, immunohistochemistry) PMID:23285135; (TS28, immunohistochemistry) PMID:23285135
- Nkx2-1 (NK2 homeobox 1): (TS20, immunohistochemistry) PMID:29161354
- Tubb3 (tubulin, beta 3 class III): (TS24, immunohistochemistry) PMID:21256837
- Srcin1 (SRC kinase signaling inhibitor 1): (TS20, immunohistochemistry) PMID:29161354
- Phactr4 (phosphatase and actin regulator 4): (TS28, immunohistochemistry) PMID:22766235; (TS28, RNA in situ) PMID:22766235
- Hmgn2 (high mobility group nucleosomal binding domain 2): (TS28, immunohistochemistry) PMID:31699896; (TS27, immunohistochemistry) PMID:31699896
- Mcm2 (minichromosome maintenance complex component 2): (TS28, immunohistochemistry) PMID:23285135

Identifier: EMAPA:36716
Parent terms: is a brain subventricular zone; part of telencephalon
Child terms with annotated genes: cerebral cortex subventricular zone (1249); olfactory cortex subventricular zone (2)
